CBFA2T2 (Homo sapiens): relations recorded in curated interaction databases

CBFA2T2 interacts with ANKFY1 (IntAct/DIP) [PMID 27281218]; APEX1 (BioGRID) [PMID 28986522]; APP (BioGRID) [PMID 21832049]; ATN1 (IntAct/BioGRID/HPRD) [PMID 16713569]; ATXN1L (BioGRID) [PMID 16713569]; BAG4 (IntAct/BioGRID) [PMID 32296183]; CBFA2T3 (IntAct/DIP/BioGRID/HPRD) [PMID 12242670, 26593974, 27281218, 32296183, 33961781]; CBFB (HPRD) [PMID 9447981]; CCAR2 (IntAct/DIP) [PMID 27281218]; CCDC88A (IntAct/DIP) [PMID 27281218]; CEP83 (IntAct/BioGRID) [PMID 32296183]; COASY (BioGRID) [PMID 33961781]; CUL3 (BioGRID) [PMID 35563538]; FBXL19 (IntAct/BioGRID) [PMID 20211142]; GTF2E1 (IntAct/BioGRID) [PMID 20211142]; HDAC3 (BioGRID) [PMID 16227606]; HNRNPL (BioGRID) [PMID 28611215]; ID3 (IntAct/BioGRID) [PMID 20211142]; IRF2BP2 (BioGRID) [PMID 26593974]; KIFC3 (IntAct/BioGRID) [PMID 32296183]; KRTAP13-2 (IntAct/BioGRID) [PMID 32296183]; LBP (BioGRID) [PMID 21988832]; MAGEA6 (IntAct/BioGRID) [PMID 32296183]; MAGED2 (IntAct/DIP) [PMID 27281218]; MAX (DIP) [PMID 27281218].
CBFA2T2 interacts with MDFI (IntAct/BioGRID/HPRD) [PMID 16189514, 19060904, 21516116]; MEN1 (BioGRID) [PMID 35850772]; NCOR1 (BioGRID/HPRD) [PMID 10675041, 16227606]; NCOR2 (HPRD) [PMID 12242670]; NEUROG1 (IntAct/BioGRID) [PMID 20211142]; NOTCH3 (BioGRID) [PMID 25356737]; NTAQ1 (IntAct/BioGRID/HPRD) [PMID 16189514]; NUDCD1 (IntAct) [PMID 29021621]; PDP1 (IntAct/BioGRID) [PMID 25416956]; PEX14 (IntAct/BioGRID) [PMID 35044719]; PHAF1 (IntAct/BioGRID) [PMID 32296183]; PRDM14 (IntAct/DIP/BioGRID) [PMID 20211142, 25416956, 27281218, 28514442, 32296183, 33961781]; PRDM6 (IntAct/BioGRID) [PMID 26186194, 28514442, 32296183, 33961781]; PRKDC (IntAct/DIP) [PMID 27281218]; RERE (IntAct/BioGRID/HPRD) [PMID 16713569]; RNF2 (IntAct/DIP) [PMID 27281218]; RUNX1 (BioGRID/HPRD) [PMID 9447981, 10675041, 22498736]; RUNX1T1 (BIND/BioGRID) [PMID 12242670, 14703694, 15333839, 16189514]; SIKE1 (IntAct/BioGRID) [PMID 32296183]; SIN3A (BioGRID/HPRD) [PMID 12242670, 16227606]; SORBS3 (IntAct/BioGRID) [PMID 32296183]; STAT3 (IntAct/DIP) [PMID 27281218]; SYCE3 (BioGRID) [PMID 33961781]; TAL1 (BioGRID) [PMID 16407974]; TAL2 (IntAct/BioGRID) [PMID 20211142].
CBFA2T2 interacts with TCF4 (IntAct/BioGRID) [PMID 25609649, 32296183]; TCP1 (IntAct/BioGRID) [PMID 25416956]; TRIM33 (IntAct) [PMID 20603019]; ZBTB2 (IntAct/DIP) [PMID 27281218]; ZC2HC1A (IntAct/BioGRID) [PMID 32296183]; ZNF652 (IntAct/HPRD) [PMID 16966434].